# Chronic intestinal pseudo-obstruction

Organism: Homo sapiens
Source: DisGeNET, all sources
Class: Disease or Syndrome

Score 0.1 to 0.3 (1):
ACTG2

Score below 0.1, mostly text-mined (16):
- PAEP (progestagen associated endometrial protein)
- RAD21 (RAD21 cohesin complex component)
- ACTB (actin beta)
- APOB (apolipoprotein B)
- RUNX1 (RUNX family transcription factor 1)
- CLDN4 (claudin 4)
- CREB1 (cAMP responsive element binding protein 1)
- GFAP (glial fibrillary acidic protein)
- TLX2 (T cell leukemia homeobox 2)
- MT-TL1 (mitochondrially encoded tRNA leucine 1 (UUA/G))
- MYH11 (myosin heavy chain 11)
- RET (ret proto-oncogene)
- SOX10 (SRY-box transcription factor 10)
- TTC7A (tetratricopeptide repeat domain 7A)
- CLMP (CXADR like cell adhesion molecule)
- OCLN (occludin)

UMLS: C0238062
